# positive regulation of translation in response to stress (GO:0032056)

Organism: Mus musculus
Source: miEAA, GO Annotations indirect mature

microRNAs (6):
- mmu-let-7b-5p
- mmu-miR-124-3p
- mmu-miR-301b-3p
- mmu-miR-340-5p
- mmu-miR-15a-5p
- mmu-miR-122-5p
